Protein C deficiency
Homo sapiens, Enrichr library Jensen DISEASES

Set type: genes associated with a disease
Resource: http://diseases.jensenlab.org/

Genes (16):
- ARL8A (ARF like GTPase 8A)
- C1QTNF3 (C1q and TNF related 3)
- COX5A (cytochrome c oxidase subunit 5A)
- DHX40 (DEAH-box helicase 40)
- F2 (coagulation factor II, thrombin)
- F3 (coagulation factor III, tissue factor)
- F7 (coagulation factor VII)
- F8 (coagulation factor VIII)
- HRG (histidine rich glycoprotein)
- MTHFR (methylenetetrahydrofolate reductase)
- PLG (plasminogen)
- PROC (protein C, inactivator of coagulation factors Va and VIIIa)
- PROCR (protein C receptor)
- PROS1 (protein S)
- SERPIND1 (serpin family D member 1)
- THBD (thrombomodulin)
